Organism: Homo sapiens
Source: Gene Ontology annotations
Aspect: cellular component
Evidence codes: IEA electronic annotation

Genes annotated directly (1):
- DDX6 (DEAD-box helicase 6): located in, IEA

GO term: concave side of sperm head
The concave part of the late spermatid head or spermatozoon head that forms the ventral portion of the head, particularly in some rodent species.
Identifier: GO:0061830
Parent terms: is a cellular anatomical structure; part of sperm head
